Gene list: Poland syndrome
Species: Homo sapiens
Database: Enrichr library Rare Diseases GeneRIF ARCHS4 Predictions
Set type: genes associated with a disease
Resource: https://www.ncbi.nlm.nih.gov/gene/about-generif

Genes (200):
C1QA, ABCD1, NINJ1, C2, SLC15A3, FLVCR2, LACTB, G0S2, CXCL16, PLAUR, MOB3C, RAB20, RGL1, USP12, ANPEP, SEMA3G, PSAP, EPHX1, FURIN, NUCB1, DRAM1, LAMP1, TLN1, FAM20C, LRP10,
PLXND1, EMILIN2, LILRB2, RNASE1, CTSD, CTSZ, CCR5, RIPK1, TICAM1, MYO1C, TFE3, ACSL1, IFNGR2, EMP1, LILRB4, FOLR2, SOCS3, TMEM127, CD68, CSF1R, SOD2, GRN, TNFAIP2, CDKN1A, LGMN,
IL13RA1, PICALM, FCGRT, ATP13A3, STAB1, PDGFB, EHD4, RETSAT, IGF2R, SPSB1, TGFBR2, LILRB5, TBC1D2B, TMEM51, ITGB5, LAP3, MMP14, FTL, TJP2, PNPLA2, NECTIN2, AQP7, PXDC1, PLEKHM2, NPL,
GPD1, MAN2B1, TLR4, CD14, TYMP, CXCL8, CYP27A1, ACP5, CREG1, SLCO2B1, ANO6, DHX58, SLAMF7, IFI30, MAPKAPK2, ACO1, GAA, CD163, MYO9B, B4GALT5, CD93, SELENOP, ADORA2A, TRAF1, CTSL,
TNFRSF1B, FZD4, ACP2, IL27, FNDC3B, GRINA, GM2A, RAB7B, ADH1B, ECM2, VSIG4, NPC2, MSC, RELB, C1S, RHOQ, EPAS1, ICAM1, NIPAL4, RASSF4, AGPAT2, PPARD, NR1H3, TRIP10, HEXB,
PDCD1LG2, GSN, PILRA, IRAK2, RNF19B, LAMB2, SERPING1, TNS3, SQOR, MVP, TNS1, SPHK1, BCL3, SLC2A6, IER3, LRRC32, EHD1, INSIG1, CEBPB, SNX9, GNS, TNIP1, TOM1, STOM, FOSL2,
AMPD3, C1R, TMEM63B, SIGLEC1, TSPAN4, CCL2, IL1RN, METRNL, ARHGEF11, NFKB1, CD81, CHMP4B, C3AR1, SRC, C1QC, TPCN1, CFB, SBNO2, LHFPL2, H6PD, ZC3H12A, ARHGAP31, RRAS, CD40, CD274,
TMBIM1, CXCL3, SIRPA, NAGLU, GPR84, CCRL2, ENG, GASK1B, SDF4, APOC1, HMOX1, MGLL, CTSB, CTSA, PFKFB3, NFKB2, MGAT1, DSE, MMP19, LRP1, ALDH2, PLEKHO2, ARHGEF10L, CYFIP1, IL1B
